LINC02358
Homo sapiens, Enrichr library lncHUB lncRNA Co-Expression

Set type: genes whose expression correlates most with the named gene across public RNA-seq samples
Resource: https://amp.pharm.mssm.edu/lnchub/

Genes (100):
- ACSS3 (acyl-CoA synthetase short chain family member 3)
- ACTL7A (actin like 7A)
- ACTL7B (actin like 7B)
- ACTL9 (actin like 9)
- ANKRD7 (ankyrin repeat domain 7)
- ARL6 (ARF like GTPase 6)
- ATP6AP2 (ATPase H+ transporting accessory protein 2)
- ATP6V0A4 (ATPase H+ transporting V0 subunit a4)
- ATP6V0C (ATPase H+ transporting V0 subunit c)
- ATP6V0D2 (ATPase H+ transporting V0 subunit d2)
- ATP6V1A (ATPase H+ transporting V1 subunit A)
- ATP6V1G3 (ATPase H+ transporting V1 subunit G3)
- AVPR1A (arginine vasopressin receptor 1A)
- BOD1L2 (biorientation of chromosomes in cell division 1 like 2)
- BPIFA3 (BPI fold containing family A member 3)
- BSND (barttin CLCNK type accessory subunit beta)
- CAPZA3 (capping actin protein of muscle Z-line subunit alpha 3)
- CCDC70 (coiled-coil domain containing 70)
- CIMIP4 (ciliary microtubule inner protein 4)
- CLCNKB (chloride voltage-gated channel Kb)
- CLDN8 (claudin 8)
- CLNK (cytokine dependent hematopoietic cell linker)
- CNTNAP5 (contactin associated protein family member 5)
- CR1L (complement C3b/C4b receptor 1 like)
- CYLC1 (cylicin 1)
- DMRT2 (doublesex and mab-3 related transcription factor 2)
- DUSP15 (dual specificity phosphatase 15)
- ERP27 (endoplasmic reticulum protein 27)
- FGF9 (fibroblast growth factor 9)
- FOXI1 (forkhead box I1)
- FOXI2 (forkhead box I2)
- GALNT17 (polypeptide N-acetylgalactosaminyltransferase 17)
- GK2 (glycerol kinase 2)
- GPRC6A (G protein-coupled receptor class C group 6 member A)
- HAGHL (hydroxyacylglutathione hydrolase like)
- HEPACAM2 (HEPACAM family member 2)
- HMGB4 (high mobility group box 4)
- HSD11B2 (hydroxysteroid 11-beta dehydrogenase 2)
- INSYN1 (inhibitory synaptic factor 1)
- IRGC (immunity related GTPase cinema)
- KATNAL2 (katanin catalytic subunit A1 like 2)
- KIF13B (kinesin family member 13B)
- KIF21A (kinesin family member 21A)
- KIF2B (kinesin family member 2B)
- KIT (KIT proto-oncogene, receptor tyrosine kinase)
- KLHL3 (kelch like family member 3)
- KLK15 (kallikrein related peptidase 15)
- KRTAP5-8 (keratin associated protein 5-8)
- LAMB4 (laminin subunit beta 4)
- LIN7A (lin-7 cell polarity scaffold A)
- LOC107983987 (small integral membrane protein 34B)
- LRRC14B (leucine rich repeat containing 14B)
- MOB1B (MOB kinase activator 1B)
- MUC20 (mucin 20, cell surface associated)
- MYO1H (myosin IH)
- MYZAP (myocardial zonula adherens protein)
- NKX6-1 (NK6 homeobox 1)
- NRG2 (neuregulin 2)
- ODAD3 (outer dynein arm docking complex subunit 3)
- OR1L8 (olfactory receptor family 1 subfamily L member 8)
- OR5I1 (olfactory receptor family 5 subfamily I member 1)
- OXCT1 (3-oxoacid CoA-transferase 1)
- OXGR1 (oxoglutarate receptor 1)
- P3R3URF (PIK3R3 upstream open reading frame)
- PACRG (parkin coregulated)
- PDHA2 (pyruvate dehydrogenase E1 subunit alpha 2)
- PGK2 (phosphoglycerate kinase 2)
- PHF7 (PHD finger protein 7)
- PLA2G4F (phospholipase A2 group IVF)
- PLCG2 (phospholipase C gamma 2)
- POM121L12 (POM121 transmembrane nucleoporin like 12)
- PPP3R2 (protein phosphatase 3 regulatory subunit B, beta)
- PRKAG2 (protein kinase AMP-activated non-catalytic subunit gamma 2)
- PRM1 (protamine 1)
- PRM2 (protamine 2)
- PRR30 (proline rich 30)
- PVALB (parvalbumin)
- RNF152 (ring finger protein 152)
- RTP2 (receptor transporter protein 2)
- SCIN (scinderin)
- SCP2D1 (SCP2 sterol binding domain containing 1)
- SLC16A7 (solute carrier family 16 member 7)
- SLC43A2 (solute carrier family 43 member 2)
- SLC4A1 (solute carrier family 4 member 1 (Diego blood group))
- SLC4A9 (solute carrier family 4 member 9)
- SMIM34 (small integral membrane protein 34)
- STAP1 (signal transducing adaptor family member 1)
- SYT10 (synaptotagmin 10)
- TANGO2 (transport and golgi organization 2 homolog)
- TBC1D1 (TBC1 domain family member 1)
- TBC1D14 (TBC1 domain family member 14)
- TEX44 (testis expressed 44)
- THSD7A (thrombospondin type 1 domain containing 7A)
- TIMD4 (T cell immunoglobulin and mucin domain containing 4)
- TMEM101 (transmembrane protein 101)
- TMEM213 (transmembrane protein 213)
- TMEM38A (transmembrane protein 38A)
- UBQLN3 (ubiquilin 3)
- ZDHHC23 (zDHHC palmitoyltransferase 23)
- ZNRF4 (zinc and ring finger 4)
